# hydro-lyase activity

Organism: Macaca mulatta
Source: Gene Ontology annotations
Aspect: molecular function
Evidence codes: IBA biological aspect of ancestor; IEA electronic annotation

Catalysis of the cleavage of a carbon-oxygen bond by elimination of water.

Genes annotated directly (4):
- CA11 (carbonic anhydrase 11): enables, IBA
- ECHDC3 (enoyl-CoA hydratase domain containing 3): enables, IBA
- ENOSF1 (enolase superfamily member 1): enables, IEA; IBA
- L3HYPDH (trans-L-3-hydroxyproline dehydratase): enables, IBA; IEA

Genes annotated directly: enables, IEA (4):
TGDS, CA1, CYP2S1, NAXD

Shown not to apply (1):
CA8

Further genes annotated to more specific terms (52):
RPP14, ECHS1, CA8, ACO2, HACD1, CA5A, CA10, CYP1A2, FH, CA7, CBS, CA9, ENO4, ACO1, PCBD1, CYP1A1, ALAD, CA4, DGLUCY, UROS, CYP1D1, HADHA, AUH, GATD1, HSD17B4,
LOC694593, TBXAS1, CA13, GMDS, HACD4, UROC1, PTPRG, ENO1, CDYL, PCBD2, CA14, CA3, FASN, CA6, CA12, HACD2, CA2, ECHDC2, IREB2, CA5B, PARK7, APIP, ENO3, HACD3, EHHADH,
ENO2, PTGIS

Identifier: GO:0016836
Parent terms: is a carbon-oxygen lyase activity
Child terms with annotated genes: aconitate hydratase activity (3); carbonate dehydratase activity (16); cystathionine beta-synthase activity (1); enoyl-CoA hydratase activity (12); fumarate hydratase activity (1); methylglutaconyl-CoA hydratase activity (1); phosphopyruvate hydratase activity (5); porphobilinogen synthase activity (1); uroporphyrinogen-III synthase activity (1); 4-alpha-hydroxytetrahydrobiopterin dehydratase activity (2); GDP-mannose 4,6-dehydratase activity (1); dTDP-glucose 4,6-dehydratase activity (1); urocanate hydratase activity (1); cyanamide hydratase activity (6); (3R)-hydroxyacyl-[acyl-carrier-protein] dehydratase activity (2); glyoxalase III activity (2); 3alpha,7alpha,12alpha-trihydroxy-5beta-cholest-24-enoyl-CoA hydratase activity (1); methylthioribulose 1-phosphate dehydratase activity (1); ATP-dependent NAD(P)H-hydrate dehydratase activity (1); D-glutamate cyclase activity (1); L-fuconate dehydratase activity (1); trans-L-3-hydroxyproline dehydratase activity (1); UDP-glucose 4,6-dehydratase activity (1); hydroperoxy icosatetraenoate dehydratase activity (5); glyoxalase (glycolic acid-forming) activity (1)
